Organism: Homo sapiens
Source: Enrichr library Rummagene kinases
Set type: gene sets mined from supplementary tables of open-access papers
Resource: https://rummagene.com/

Genes (47):
ATM, ATR, ATRIP, ATRX, BABAM2, BRCA1, BRCA2, BRIP1, CDC25C, CHEK2, CLK2, CUL3, ELOC, ERCC2, ERCC6, FANCB, FANCM, HERC2, HFM1, IDH1, LIG4, MSH2, MSH3, MSH6, POLD1,
POLE, POLQ, PPP4R4, PRKDC, PTEN, RAD50, RECQL, REV3L, RFC1, RFC4, SHPRH, SLX4, SMARCA4, SOX4, SWI5, TP53, TP53BP1, TREX2, TTK, UBE2A, UBE2V2, WRN

Gene set: PMC5961503-NIHMS962902-supplement-3.xlsx-Table S2-TABLE S2 Evaluation Of DDR Genes As Potential Cancer Gene Drivers Related To Figure S2 DDR1
Study: PMC5961503
